Organism: Homo sapiens
Source: Harmonizome dataset GeneRIF Biological Term Annotations
Set type: biological term
Association: gene-biological term associations from literature-supported statements describing functions of genes
Measurement: association by literature curation

Genes (12):
IL6, RPE65, CNGB3, CFI, NR2E3, VEGFA, EDN1, CXCL8, GUCY2D, CFH, HTRA1, IRS1

Gene set: subretinal
